Phenotype: atrial endocarditis
Species: Mus musculus
Database: Mouse Genome Informatics, Mammalian Phenotype annotations of single-gene genotypes
Description: inflammation affecting the atrial chambers of the heart
Identifier: MP:0001854
Parent terms: is a heart inflammation

Genes whose perturbation gives this phenotype (1):
- Tgfb1 (transforming growth factor, beta 1): Tgfb1<tm1N>/Tgfb1<tm1N> PMID:8421714
